Organism: Danio rerio
Source: Gene Ontology annotations
Aspect: biological process
Evidence codes: IMP mutant phenotype

Genes annotated directly (1):
- gria2a (glutamate ionotropic receptor AMPA type subunit 2a): acts upstream of or within, IMP PMID:24818983

Further genes annotated to more specific terms (57):
- ackr3a (atypical chemokine receptor 3a)
- shtn3 (shootin 3)
- hcn1 (hyperpolarization activated cyclic nucleotide gated potassium channel 1)
- fgfr1a (fibroblast growth factor receptor 1a)
- egr2b (early growth response 2b)
- kifbp (kinesin family binding protein)
- itchb (itchy E3 ubiquitin protein ligase b)
- yap1 (Yes1 associated transcriptional regulator)
- kif15 (kinesin family member 15)
- lef1 (lymphoid enhancer binding factor 1)
- neurog1 (neurogenin 1)
- gpr156 (G protein-coupled receptor 156)
- s1pr2 (sphingosine-1-phosphate receptor 2)
- smpx (small muscle protein X-linked)
- nsfa (N-ethylmaleimide-sensitive factor a)
- adarb1a (adenosine deaminase RNA specific B1a)
- mib1 (MIB E3 ubiquitin protein ligase 1)
- irx4a (iroquois homeobox 4a)
- tmem132e (transmembrane protein 132E)
- neurod1 (neuronal differentiation 1)
- anos1a (anosmin 1a)
- smad5 (SMAD family member 5)
- sbf1 (SET binding factor 1)
- gnb1a (G protein subunit beta 1a)
- apc (APC regulator of WNT signaling pathway)
- phf8 (PHD finger protein 8)
- shtn1 (shootin 1)
- esr1 (estrogen receptor 1)
- anos1b (anosmin 1b)
- insm1a (INSM transcriptional repressor 1a)
- lbx2 (ladybird homeobox 2)
- adgrg1 (adhesion G protein-coupled receptor G1)
- atoh1a (atonal bHLH transcription factor 1a)
- hoxb8a (homeobox B8a)
- lrp5 (low density lipoprotein receptor-related protein 5)
- tnfrsf19 (tumor necrosis factor receptor superfamily, member 19)
- fgf3 (fibroblast growth factor 3)
- hmx2 (H6 family homeobox 2)
- llgl2 (LLGL scribble cell polarity complex component 2)
- rspo3 (R-spondin 3)
- abhd12 (abhydrolase domain containing 12, lysophospholipase)
- cd9b (CD9 molecule b)
- src (SRC proto-oncogene, non-receptor tyrosine kinase)
- erbb3b (erb-b2 receptor tyrosine kinase 3b)
- dock1 (dedicator of cytokinesis 1)
- ext2 (exostosin glycosyltransferase 2)
- hdac3 (histone deacetylase 3)
- hmx3a (H6 family homeobox 3a)
- lpar2b (lysophosphatidic acid receptor 2b)
- cgnb (cingulin b)
- shroom3 (shroom family member 3)
- stat3 (signal transducer and activator of transcription 3 (acute-phase response factor))
- slc12a5b (solute carrier family 12 member 5b)
- llgl1 (LLGL scribble cell polarity complex component 1)
- f11r.1 (F11 receptor, tandem duplicate 1)
- epcam (epithelial cell adhesion molecule)
- atp2b1a (ATPase plasma membrane Ca2+ transporting 1a)

GO term: posterior lateral line system development
The process whose specific outcome is the progression of the posterior lateral line system over time, from its formation to the mature structure. The posterior lateral line system develops from cranial ectodermal placodes, situated behind the ear, that give rise to both the neuromasts and the posterior lateral line sensory nerves that innervate the neuromasts. The posterior lateral line system consists of small sensory patches (neuromasts) located superficially on the skin or just under the skin in fluid-filled canals on the head of all fishes and most amphibians. The neuromasts are innervated by several lateral line nerves, which project primarily to the hindbrain. The posterior mechanosensory lateral line system is stimulated by local water displacements and vibrations, and detects propulsion of the fish through the water, as well as facilitating shoaling, prey capture, and predator and obstacle avoidance.
Identifier: GO:0048915
Parent terms: is a lateral line system development; part of mechanosensory lateral line system development
Child terms with annotated genes: posterior lateral line development (49); posterior lateral line nerve development (8)
